Set: 16288033-SuppTable1
Species: Homo sapiens
Database: Harmonizome dataset GeneSigDB Published Gene Signatures
Study: PMID:16288033
Link: http://genesigdb.org/genesigdb/signaturedetail.jsp?signatureId=16288033-SuppTable1
Set type: PubMedID
Association: gene-PubMedID associations by PubMedID of publication reporting gene signature
Measurement: association by data aggregation

Genes (116):
- L1CAM (L1 cell adhesion molecule)
- ZMYND10 (zinc finger MYND-type containing 10)
- DDIT4 (DNA damage inducible transcript 4)
- HOXB3 (homeobox B3)
- BST2 (bone marrow stromal cell antigen 2)
- RAD51C (RAD51 paralog C)
- TNFSF12 (TNF superfamily member 12)
- FBN2 (fibrillin 2)
- ANK3 (ankyrin 3)
- TSPAN2 (tetraspanin 2)
- IL13RA2 (interleukin 13 receptor subunit alpha 2)
- NPR3 (natriuretic peptide receptor 3)
- NPTX1 (neuronal pentraxin 1)
- KRT19 (keratin 19)
- CCL2 (C-C motif chemokine ligand 2)
- IFIT2 (interferon induced protein with tetratricopeptide repeats 2)
- ITCH (itchy E3 ubiquitin protein ligase)
- PDPN (podoplanin)
- KYNU (kynureninase)
- ITGA8 (integrin subunit alpha 8)
- DCLK1 (doublecortin like kinase 1)
- CDSN (corneodesmosin)
- IGFBP2 (insulin like growth factor binding protein 2)
- MT1X (metallothionein 1X)
- CDS2 (CDP-diacylglycerol synthase 2)
- AK4P3 (adenylate kinase 4 pseudogene 3)
- GPX7 (glutathione peroxidase 7)
- CHI3L1 (chitinase 3 like 1)
- ZFP36L2 (ZFP36 like 2 zinc finger CCCH-type)
- TIMP3 (TIMP metallopeptidase inhibitor 3)
- DDIT3 (DNA damage inducible transcript 3)
- TM4SF1 (transmembrane 4 L six family member 1)
- CETP (cholesteryl ester transfer protein)
- IGFBP5 (insulin like growth factor binding protein 5)
- RORB (RAR related orphan receptor B)
- HSD11B1 (hydroxysteroid 11-beta dehydrogenase 1)
- IFIT1 (interferon induced protein with tetratricopeptide repeats 1)
- EPHX1 (epoxide hydrolase 1)
- GAL (galanin and GMAP prepropeptide)
- ABCB1 (ATP binding cassette subfamily B member 1)
- TUBA4A (tubulin alpha 4a)
- CLGN (calmegin)
- SEL1L3 (SEL1L family member 3)
- QPRT (quinolinate phosphoribosyltransferase)
- IFIT3 (interferon induced protein with tetratricopeptide repeats 3)
- P2RY6 (pyrimidinergic receptor P2Y6)
- OLR1 (oxidized low density lipoprotein receptor 1)
- NDN (necdin, MAGE family member)
- DENND3 (DENN domain containing 3)
- PLAAT3 (phospholipase A and acyltransferase 3)
- DUSP5 (dual specificity phosphatase 5)
- PSPH (phosphoserine phosphatase)
- SERPINB2 (serpin family B member 2)
- BIRC5 (baculoviral IAP repeat containing 5)
- CEMIP (cell migration inducing hyaluronidase 1)
- DKK1 (dickkopf Wnt signaling pathway inhibitor 1)
- GSTT2 (glutathione S-transferase theta 2 (gene/pseudogene))
- TTLL4 (tubulin tyrosine ligase like 4)
- PLEKHG5 (pleckstrin homology and RhoGEF domain containing G5)
- BMP6 (bone morphogenetic protein 6)
- TGFBI (transforming growth factor beta induced)
- KRT7 (keratin 7)
- SFRP1 (secreted frizzled related protein 1)
- PSG3 (pregnancy specific beta-1-glycoprotein 3)
- TRIM16L (tripartite motif containing 16 like (pseudogene))
- KLHL25 (kelch like family member 25)
- AKAP12 (A-kinase anchoring protein 12)
- NR4A1 (nuclear receptor subfamily 4 group A member 1)
- MICA (MHC class I polypeptide-related sequence A)
- ADARB1 (adenosine deaminase RNA specific B1)
- GABBR2 (gamma-aminobutyric acid type B receptor subunit 2)
- ACE (angiotensin I converting enzyme)
- WNT1 (Wnt family member 1)
- OASL (2'-5'-oligoadenylate synthetase like)
- TNN (tenascin N)
- FCGR2B (Fc gamma receptor IIb)
- ADAM12 (ADAM metallopeptidase domain 12)
- PDGFRB (platelet derived growth factor receptor beta)
- PRUNE2 (prune homolog 2 with BCH domain)
- COL15A1 (collagen type XV alpha 1 chain)
- ADGRL2 (adhesion G protein-coupled receptor L2)
- CRYBB2 (crystallin beta B2)
- BGN (biglycan)
- TGM2 (transglutaminase 2)
- F2RL1 (F2R like trypsin receptor 1)
- MXRA5 (matrix remodeling associated 5)
- PSG4 (pregnancy specific beta-1-glycoprotein 4)
- MX1 (MX dynamin like GTPase 1)
- PRRX1 (paired related homeobox 1)
- TERF1 (telomeric repeat binding factor 1)
- MAPK13 (mitogen-activated protein kinase 13)
- FABP4 (fatty acid binding protein 4)
- SECTM1 (secreted and transmembrane 1)
- SLC25A13 (solute carrier family 25 member 13)
- GCKR (glucokinase regulator)
- BAMBI (BMP and activin membrane bound inhibitor)
- RAPGEF1 (Rap guanine nucleotide exchange factor 1)
- CD55 (CD55 molecule (Cromer blood group))
- SRC (SRC proto-oncogene, non-receptor tyrosine kinase)
- ISG15 (ISG15 ubiquitin like modifier)
- CFHR1 (complement factor H related 1)
- BDNF (brain derived neurotrophic factor)
- PARM1 (prostate androgen-regulated mucin-like protein 1)
- DOCK10 (dedicator of cytokinesis 10)
- NEFL (neurofilament light chain)
- SBSPON (somatomedin B and thrombospondin type 1 domain containing)
- FGF8 (fibroblast growth factor 8)
- TTLL5 (tubulin tyrosine ligase like 5)
- MAN1C1 (mannosidase alpha class 1C member 1)
- RACK1 (receptor for activated C kinase 1)
- TNFRSF8 (TNF receptor superfamily member 8)
- CTSK (cathepsin K)
- IL7 (interleukin 7)
- PSG9 (pregnancy specific beta-1-glycoprotein 9)
- CDK5R1 (cyclin dependent kinase 5 regulatory subunit 1)
- NINJ1 (ninjurin 1)
